Gene list: regulation of mesodermal cell fate specification (GO:0042661)
Species: Caenorhabditis elegans
Database: WormEnrichr library Coexpression Predicted GO Biological Process 2018
Set type: genes predicted for the term from their co-expression with genes already linked to it

Genes (162):
afd-1, ags-3, ain-1, alg-1, apb-1, apl-1, asd-2, atg-2, bicd-1, C17H11.6, C56E6.2, casc-3, cbp-1, ced-11, ceh-16, ceh-20, ceh-27, ceh-32, ceh-6, cfz-2, chd-3, cki-1, cnt-2, coh-1, cst-1,
cwn-1, cwn-2, daf-1, daf-19, daf-3, dct-1, dep-1, dgn-1, dhcr-7, dlg-1, dpy-22, dpy-27, dsh-1, dys-1, eat-16, ebax-1, efn-2, egl-30, egl-44, egl-5, egl-9, elks-1, elt-3, elt-6, epc-1,
epg-7, epg-9, exc-4, exc-9, eya-1, F14B4.1, F43B10.1, fox-1, frm-2, ftt-2, gei-4, gldi-4, gldi-7, goa-1, grdn-1, ham-2, his-71, hlb-1, hlh-30, hmg-1.1, hmr-1, hst-3.2, iff-2, ina-1, jmjd-3.1,
kal-1, kin-20, ksr-1, ldb-1, let-19, let-526, let-60, let-607, lgg-2, lgl-1, lin-10, lin-17, lin-39, lin-59, lin-66, lit-1, lrch-1, mab-20, madd-2, magi-1, marc-4, mbk-2, mec-8, mgl-1, mig-10,
mig-13, mig-15, mig-2, myrf-2, nhr-25, nsy-1, nsy-4, obr-3, pha-4, pkn-1, plr-1, plx-2, pmk-1, pmk-3, pptr-1, pqn-80, pros-1, ptp-3, ptrn-1, puf-9, rabr-1, rcan-1, rei-2, rgl-1, rgs-1,
rho-1, sax-3, sdn-1, sem-4, shn-1, smp-1, sor-1, sox-2, spc-1, sup-12, sup-37, syd-2, syg-2, tag-196, tbx-2, tlp-1, toca-1, tol-1, ttx-1, uig-1, unc-112, unc-129, unc-130, unc-5, unc-6,
unc-62, unc-70, unc-73, unc-83, unc-84, unc-97, vab-23, vab-3, vav-1, Y67D8C.9, zag-1, zfp-1
